# GO0031227 intrinsic to endoplasmic reticulum membrane

Organism: Mus musculus
Source: miEAA, miRWalk GO mature

microRNAs (7):
- mmu-miR-7b-5p
- mmu-miR-17-5p
- mmu-miR-223-3p
- mmu-miR-362-5p
- mmu-miR-541-5p
- mmu-miR-15a-5p
- mmu-miR-24-3p
